Organism: Homo sapiens
Source: DGIdb

Targets (4):
- CYP2C19 (cytochrome P450 family 2 subfamily C member 19): DTC
- CYP2C9 (cytochrome P450 family 2 subfamily C member 9): DTC
- CYP3A4 (cytochrome P450 family 3 subfamily A member 4): DTC
- TSHR (thyroid stimulating hormone receptor): DTC

Compound: 1R,9S-HYDRASTINE
